Organism: Rattus norvegicus
Source: miRDB v6.0
Method: targets predicted by MirTarget, scored from 50 to 100; a score above 80 is most likely real

Predicted targets, score 80 to 90 (14):
- Nxpe4 (neurexophilin and PC-esterase domain family member 4)
- Sec61a2 (SEC61 translocon subunit alpha 2)
- Ddah1 (dimethylarginine dimethylaminohydrolase 1)
- Cpg1 (candidate plasticity gene 1)
- Synj1 (synaptojanin 1)
- Ranbp10 (RAN binding protein 10)
- Sspn (sarcospan)
- Sds (serine dehydratase)
- Sfxn3 (sideroflexin 3)
- Ifit2 (interferon-induced protein with tetratricopeptide repeats 2)
- Stat5b (signal transducer and activator of transcription 5B)
- Angptl3 (angiopoietin-like 3)
- Tmod3 (tropomodulin 3)
- Fermt1 (FERM domain containing kindlin 1)

Predicted targets, score 90 to 100 (6):
- Psmc6 (proteasome 26S subunit, ATPase 6)
- Tox3 (TOX high mobility group box family member 3)
- Rbm47 (RNA binding motif protein 47)
- Uba6 (ubiquitin-like modifier activating enzyme 6)
- Mier3 (MIER family member 3)
- Wdr44 (WD repeat domain 44)

microRNA: rno-miR-490-5p
